Sri
Mus musculus, miEAA, miRTarBase mature

microRNAs (6):
mmu-miR-343 mmu-miR-344d-3p mmu-miR-3473c mmu-miR-24-3p mmu-miR-344e-3p mmu-miR-410-3p
